H4K91ac_H9
Homo sapiens, Harmonizome dataset Roadmap Epigenomics Histone Modification Site Profiles

Set type: histone modification site profile
Association: gene-histone modification site profile associations by modification of histone near gene in cell or tissue
Measurement: histone DNA-binding by ChIP-seq

Genes (2511):
LOC100128239, NIPBL, WWTR1-AS1, CTPS2, GON4L, FAM168A, PUF60, CRYZL1, CLN5, HIPK1, MXD3, ZNF48, RBM48, LHX3, TAOK2, LRIG1, MSH2, RLF, YPEL3, CD300C, NUP205, MIR636, ATP6V1D, CERS5, PDF,
HES2, TMEM114, DNPEP, ARMC3, ZNF165, LOC100271832, SNORA17A, SFXN2, C2CD3, YWHAQ, TMBIM6, ATP1B1, TRIM45, ETF1, TCF20, ARRDC3, CDK4, DPH3, BCL9, EIF2S2, CAPRIN1, AP5Z1, LRBA, LINC00469, ANKFY1,
ZNF253, TSPO, FUS, HTR1E, SSBP1, MIR1260B, FAM135A, SLMO2-ATP5E, SPRED1, GPALPP1, DCAF6, LIAS, CCDC77, SNRPD3, NAE1, LOC100506585, MIR3655, RIF1, PPP3CA, TXN, TBC1D23, TEAD2, PSMC3, ZIC4, SYAP1,
SMIM15, C16orf78, CRYGN, NSMCE1, CENPT, DECR1, KHDC4, IFI27, FLVCR1, PSME3IP1, SNORD28, PRKCZ, ANKRD12, NHLRC2, SACK1C, AFG2B, ZNF414, NOP58, NOL4, SEC11A, LRRC73, ETFDH, LCLAT1, MRTO4, BTF3L4,
FEZF1, KPNA3, PRLR, MRPL11, FXYD6, ZNF548, ATG10, ZNF292, ITIH3, CLDN3, PRKCI, MLF1, RFX1, ISG20L2, MED28, GPATCH2, VAMP4, TMEM33, USP32, YTHDF2, RBMX, TBCCD1, RTP1, TMEM205, H2BC8,
BLTP3A, BCCIP, MIR3178, SURF1, GPS2, SNX25, H2AC12, PLEKHA8P1, SSBP4, CYB5D2, STARD3, LYSMD1, CEP44, LOC339803, MDP1, SCAF8, TMEM223, CDKN2D, MIR4310, GALK2, ANAPC10, FAM162A, LOC100289511, RPSA2, CXCR2,
SNORD74, DNTTIP2, TRIP6, CTSF, RPL15, PTGES, SUPV3L1, SRRM1, SLCO4A1, HERPUD1, PHAX, PSMD7, KLHL18, GTF3C2, H2AC4, PCNP, CCAR1, TARS1, RTRAF, MBD5, MYH3, CAPN9, LOC100128164, TIMM17A, EHBP1,
STK38L, GRAMD1A, ZC3H15, NECAP2, ZSCAN31, KBTBD3, MYO1E, CASD1, FBXL22, RUBCNL, ABCB6, TTC9, CCDC197, JKAMP, NUFIP2, PTPN14, USP5, CHD4, RNF7, PRDM7, ULK4, FAAH, AP1AR, MGST3, RBM14,
RASL11B, SNORD83A, VPS37C, SEH1L, MIER1, RUNDC3A, REXO1, CPSF1, STRN, WFDC2, HSPA4, TRIM65, PRRT1, BSDC1, PAIP2, ATP13A2, RBM12, GJC1, LOC100505795, MRPL47, ADAM9, ABCC10, RAB11A, ZNF850, ARID4A,
C12orf60, BRCA1, PPME1, SLC9A2, PIERCE1, HPS3, PPP3CA-DT, METTL25, TTI1, KPNA5, PDPN, ENAH, CNST, PPM1B, ZNF300, DNAJC27-AS1, CCNB1, GABARAPL1, PDE1B, PPP3R1, TTLL6, CEBPZ, MALAT1, THBS3, MED9,
ECHDC1, ZNF875, SLC5A9, ANKHD1-EIF4EBP3, MTARC1, ATG2B, NEFH, SMIM45, CAMLG, TBATA, MTHFD1, MRS2, RAB3A, EBF2, CNOT2, MRPL55, CNTLN, BIRC6, TXNDC17, LYPLA2, HOOK1, CEACAM5, COPS7A, DUSP29, LYSET,
NID1, TMEM231, PSTK, MIER3, L3HYPDH, AARSD1, CBX5, TCEAL9, C1S, RUNX3, OR2A14, PRMT2, ARL15, TPP2, NDUFA6, ANXA7, PRR35, RPL32, TRIM29, DNAJC19, ZG16, ANP32E, SPART-AS1, TENT5A, TRIM44,
EEF1AKMT1, HIPK3, PRELID3B, CSF1, TRPC1, ZNF195, FAM76B, NIPSNAP3B, RAD51AP1, PABPC1L, MIR22, ATPSCKMT, LEMD3, CCDC66, RANBP3, PIGR, NDUFB1, EPB41L4A-AS1, GARIN3, BCAM, KHNYN, ST6GALNAC4, SNORD116-13, DCANP1, PROSER3,
PCP4, TTLL1, NADK, SLC9A8, CEP152, GSTM4, ZFAND6, MDM2, TUFT1, DIDO1, CRELD1, DYNC1LI1, IP6K2, CPLANE1, VTI1A, XRCC6, PKD2L1, TMEM239, SEC24A, SF3B2, EXOC5, TBC1D2, SRSF1, AIP, RAP2B,
MIR4522, NEURL2, SRSF10, ZBED3, IGFN1, AARS2, TIMM10B, LINC02908, FAM133B, ATP10D, FEM1B, AKTIP, REG3A, COA6, CTSH, CPLANE2, IPO11, ANLN, CCDC59, SYT12, LINC00526, TYW2, KPNA6, ATP5MC3, CYTH3,
CYB5R4, KNTC1, QTRT2, STAT6, CYB5D1, SUMF1, MIR433, HMGA2, CCNG2, ZMYM5, QRICH1, SHKBP1, NFU1, TYW3, BORCS5, USP9X, LOC100506804, WEE1, BPTF, SUGP1, LOC256880, TCAIM, PPP2R3C, MTR, ARIH1,
CYP1A2, NANP, SMG7, SLC4A3, PLOD1, COPS2, NAA50, TMEM59, MRPL48, RPS19BP1, ASL, SEPTIN10, DGCR2, SCIMP, MXD4, ZC2HC1A, PPP4R3B, SELENOF, ICA1, PREPL, TMEM243, ATF7, GZF1, HMCES, COG2,
NBR2, LOC440700, ORC3, ZNF593, PRPF38B, ARRB1, SPTBN4, POLR1H, HNRNPA0, MIR3664, SKA3, MTDH, KCNN4, POMT1, HIGD2A, HMGB2, AKAP8L, HSPB7, GPR139, MIR4658, GPD2, ARL6IP6, PPM1L, PCM1, RASL10B,
NDUFB4, RPS6, DNALI1, MIR611, C15orf40, SEC23B, PHF1, SIGLEC10, MRPS9, ZBTB3, PTP4A2, DARS2, TRIOBP, UPP1, PHKG2, MARCKSL1, C1orf210, MANBA, FAM221A, LOC100287042, FBRSL1, EIF3J, CUTC, VPS29, LZTS3,
CHUK, KMT2E, MOCS3, HIGD1A, FBXL8, ABHD1, TIRAP, ST3GAL3, PSMA1, TAGLN3, PGAP4, SERF2-C15ORF63, TRANK1, APLP2, ZFAT, PNO1, HSP90B1, TTC41P, PTGIR, ZNF561, LOC728752, EFCAB12, CIAO2A, UST, IL4I1,
ISG20, NCAPG, ETFB, PLIN4, B3GNT9, AGO3, LOC100133461, BRD9, UROS, THAP2, MIR496, TMEM125, SERPINA4, TMF1, SLFN13, FASTKD2, TMEM258, IMPDH1, DOC2GP, RPP30, PRR14L, MIR3914-1, TRIM37, OSTCP1, SELENOT,
FBXW4, LARS2, NR4A3, COX20, CSF3R, FGF23, FKBPL, ABHD14A, FITM2, ZCCHC9, RAB11FIP2, SHISA4, ZDHHC17, ZNF584, CCDC157, LRRTM1, FBXO33, HBS1L, PRPH, PHF10, CD99L2, GPD1, PRORP, ARL4A, HS2ST1,
PFKFB4, SIRAL1, MIR425, CLTC, METTL22, C22orf39, RGS5, RNPS1, CD2BP2, CDC5L, TP53BP2, C10orf53, POLR3F, ARMC5, CPEB3, TNFAIP1, CDK7, NUP153, SHISA5, TNFSF14, MYADM, KLF7, CBY1, ZBTB40, SYVN1,
OLFML3, ZNF335, ATP6V1G1, ARK2C, PSORS1C2, SOX2, PGAM2, THNSL2, CDH3, MRPL51, ZZEF1, FEN1, DDX21, ATP6V1E1, SHOC2, TMEM240, RFT1, AFF4, DHX8, TRMO, SERTAD3, ANKRD44, PEX2, TMEM208, ACSBG1,
PDE3B, TRUB2, EXT1, ALKBH2, MRPL43, PIH1D1, SLC20A2, TTK, CYP51A1, PFKM, GAS2L3, PCNX4, EOLA1, ADGRG6, MIR4261, GNRHR2, GOLT1B, PIR, S1PR3, SEC61B, TIA1, TGIF2, DIPK2A, PUSL1, CACNA2D1,
RSF1, HSPB8, METTL26, TUBG2, RMDN3, TMEM209, COQ4, NDFIP2, TMEM106B, ZNF655, IRAK4, GTF2E1, KLHDC2, COL9A3, RBM8A, ZNF512, ZNF146, ITGB1, PCBD2, DNMT3B, UBE3A, AASDH, CYP24A1, DHDDS, KCTD1,
PIMREG, MIR4523, CD44, P3H4, NDC80, DCAF4L2, RPLP2, TRA2A, PLEKHG3, OAZ2, TSPYL1, UBE2E2, TMT1B, LEPR, FBXO41, ARFIP1, SF3B5, TFIP11, RTF1, CCT8, SHTN1, KAT7, RBBP7, GTF2H1, CASC3,
CRKL, EIF2S1, CEPT1, CDK19, CCT6A, ARL3, FLJ45079, ZNF202, ING3, CHRNA9, ACLY, MIF4GD, CCND3, NHP2, POLA2, MPZL3, CENPL, DSN1, UBAC1, ZNF239, PLLP, GABPA, TAOK1, PCDH17, CCR10,
CD164, NBN, H2AC11, MAPKAPK5, IFT74, RBX1, GSTO2, ENO3, TAS1R3, PRKAG1, TMEM213, ARHGEF10L, LYRM4, TDP2, FGFR1OP2, HSPB9, PAFAH1B2, NUDCD2, SLC39A13, RIMOC1, GGN, PLD4, PIH1D2, DYRK2, PCOLCE,
MTREX, GART, BOLA1, HSPE1, ORC6, TEX30, VEZT, RARS2, SPATA31G1, UBE4B, DROSHA, SYDE2, TMEM147, NCAPG2, MAPK1IP1L, TTLL3, ANXA11, COPZ1, MTHFS, SPATA2, C21orf58, RFX3, POLE3, OSTM1, NUP210P1,
GDI2, KLHL21, POLR1G, ISCA1, PDP1, TNFAIP2, NXPH2, CAMKV, KLK8, NOLC1, MFAP1, LIN7C, PF4, ASGR2, FGD6, UCHL5, PAICS, RAD50, SETD7, FAM149B1, SLC30A9, CTDSPL2, LONP1, ITSN2, ANKRD13D,
PEBP1, CCDC6, BROX, CDC123, MTX3, H19, RFC4, NPTN, CCN2, FBXO28, SIGLEC6, TBX6, TPR, VDR, TRIM33, SERTM1, VCPIP1, REC8, RHOB, NXF1, LINC02872, DNA2, XPNPEP1, LTAP1, HNRNPC,
CCN1, INO80B-WBP1, OSER1, HNRNPD, YES1, GLB1L, CALHM3, SREK1IP1, TMEM165, RASIP1, SNAPC4, LYSMD3, KRABD5, RTL9, TNFRSF6B, ERCC6L2, GTF3C6, METTL21A, AP4M1, RBM25, MEST, CDC45, SMIM20, CTH, NRSN2,
NKAPD1, ANKHD1, FRAT1, KCNG3, BRWD1-AS1, PNRC2, TTL, RBSN, BRD4, ZNHIT3, LINC00299, CYP2U1, ZNF367, BDNF-AS, CECR3, MRPL53, DENND1C, CEACAM1, GIPC2, KIF9, UNC50, LARP4, FHAD1, UFL1, MIR4696,
CARTPT, RSRC2, FSCN1, COX10, TEX10, MKKS, CCND2, UTP3, DNAJC18, NDUFAB1, HDAC9, CCL24, TRIAP1, GIGYF1, WDR53, ZNF844, MAD2L1, CSTF3, ARF4, DERL2, IFRD2, DAO, ZFAND2A, SUCO, FBLN2,
KCNH6, WARS1, RNF38, VPS18, IGF2BP3, SENP6, GOSR1, MIR378D2, KRIT1, NUDT2, DNPH1, METTL16, LOC284379, SLC15A1, MAL2, PRR7, GATA1, TLE1, ARHGAP40, NOL12, NPPC, HES4, RPS20, ACOX1, HILPDA,
SNHG10, PSMD11, COTL1, CWC22, TPM1, SRSF11, ALG8, MYO18A, C1orf54, C6orf52, PRPF40B, ABHD14A-ACY1, CDS1, VCP, RAB10, JPX, RPL23, RNF44, PAWR, EIF2AK3, NUP160, PVT1, TOR3A, KAT6B, RBM7,
PCIF1, IREB2, YARS1, ADAMTS12, INTU, AP4B1, TCEA3, RLIM, HDLBP, CHURC1-FNTB, NRAS, UBE2L6, PCF11, UQCRC2, DCAF16, STRADA, GABARAP, HACD1, EGR3, MIR3175, MACF1, PDK1, ANO6, DNAAF10, NUP155,
RAB39A, TBCK, TRIM56, YEATS4, ZRANB3, OLMALINC, NXPE3, COXFA4, KLHDC3, AIDA, HDHD5-AS1, DESI1, DLD, EXOSC8, GAS5, GATAD2A, TM2D1, CHST13, PSD, SCAF11, GZMH, DHDH, GOLM2, SMARCB1, HNRNPF,
SLX4IP, TRA2B, BBLN, BZW1, SNORD55, TFDP1, RRM2, LOC100128531, NFX1, TMEM167A, SRSF2, RMI1, MDH1B, SEC24D, TRERF1, PEX39, CEP78, SIN3A, RBM23, CALM2, SCAMP5, SNHG1, PAFAH1B3, DYNC2I2, SAPCD2,
RPL14, CNPY2, ABHD14B, RELA, CALHM1, SNUPN, LINC01465, PPIL3, ALDH18A1, TMEM138, RPRM, HBP1, SNX32, CLK1, DVL3, CNTNAP2, ANKK1, GMPS, AGA, MCC, TCEANC2, TMEM179B, IFT20, TCP1, GNL3L,
PRSS1, PIK3R2, CS, RASSF3, POGLUT3, MFSD8, GPATCH8, OR6K6, DNAJC27, BBIP1, CPSF2, LRRC59, H4C8, SNORD75, XPNPEP3, MBD1, NTRK1, FUT9, SNORD43, SIAH1, KRT84, CENPO, LINC00304, ZNF260, MYL4,
BMPR2, ADCK5, RICTOR, BCAT1, HACD3, KIAA0753, SPEG, ZNF226, RAB27B, GNG2, SPECC1L, TPM3, GARS1, RBM4, CNOT8, RPL37, DRG1, B4GALT7, OGFOD1, GUCD1, PPAT, RSPRY1, ZNF90, APH1A, SMIM14,
MIR4519, ZNF616, STOML2, DHX29, MIR4304, IGSF3, LOC150776, ANKRD50, XRN2, CATSPERG, SGTB, ATG101, ECD, SLBP, C2orf42, MAN2B1, PPP2R1A, PCK2, EIF2S3, LOC253044, VPS4B, SCARNA17, EFHB, CCDC191, KCNN2,
EEF1A1, UBR4, ZBED1, USP11, BLOC1S2, GP1BB, WDR77, COA5, TMEM171, OSGEP, SNORA50C, OSBP2, NARF, FETUB, PRMT3, PHB1, MACROD1, DNAJC6, MIR4697, MALSU1, NPAT, ZNF12, MALL, MIS18BP1, MCM7,
STC2, PGM2, L2HGDH, LSM1, PARP14, ASNS, BNIP3L, NBR1, BUB3, RGS7BP, TM9SF1, FSTL1, PAPSS2, KCTD17, MIMS1, HSPA13, CEMP1, MRPS24, EIF4G2, PLAU, PROP1, DCK, MED19, LINC01547, LOC100506023,
USP13, MRPS7, PDP2, LAMTOR5, AMT, TCP11L1, VRTN, C11orf58, CASC2, HAS1, NLN, RIPK1, SLC10A7, RASSF1, ASB3, CDCA7L, C1orf226, FLJ37035, LINC00265, SNAPC3, HPS4, TIPRL, ST20-AS1, SH3BP5L, LOC100507250,
CREB1, CEP41, PPA2, LOC100130691, AFG3L1P, PTPRG, HIF1A, RPAIN, PPIG, PSMB1, INTS3, ASH1L, GSR, OPA3, EDRF1, NFE2, COL12A1, FGF6, SNORA48, PLEKHF2, CWC27, C4orf46, DMAC2L, MICU1, LIN7A,
SMARCC2, F10, MAB21L4, SMARCC1, LOC155060, PWWP2A, MIR1178, NUP35, NPY4R, TBC1D15, FRMD4A, HELLS, ADPGK, EMC1, CHRAC1, RBPJ, ENTREP3, UBE2I, PIPOX, MLLT11, PEX7, SNCG, SUMO1, SLC35A5, SART3,
COG3, HDAC2, CCNT1, TIGD4, ZFP42, EIF5A2, TIMM8A, FTSJ3, TAF12, PMEPA1, SPMIP5, PSAPL1, COL20A1, TRADD, USP1, ABRACL, TGS1, ESCO1, C9orf72, TGOLN2, SURF6, MIR3914-2, MRPS33, PNPLA4, SLC7A3,
POLR2H, TMEM69, ANKRD13C-DT, CEP350, YTHDF3, ZNF500, MIR3124, STRAP, ONECUT1, SERINC4, MED17, RSL1D1, ASH2L, CDC14A, GRK4, LSG1, LATS1, SYNGAP1, RGS2, NUFIP1, PRKACB, RAB33B, TUFM, DMTF1, CCDC134,
TRIM54, DPYSL3, SMC2, PAPOLA, ZNF516, TEX38, CAPZA1, ZNF626, THAP7-AS1, RPS16, ITGB1BP1, MX2, SAP18, SETMAR, PRDM10-DT, H2AC20, POP7, ZNF394, LTC4S, XAB2, RNF11, NUP88, BRD8, GTPBP2, SNORA11B,
GLRA4, UBXN4, PTRHD1, GID4, TMEM86B, LOC100507564, RYR3, METTL3, DNM1L, CFAP100, RSPH1, CHERP, ZNF341, DNAJA3, ENG, TRNT1, RAB30, FBXW2, HTR2C, MRPL13, RAB11FIP5, SLC50A1, SYNGR4, RNASEH2A, KIAA1549L,
PNMA8A, PAOX, TBCC, ZNF710, ZSCAN22, C5orf63, ECE2, IRF2, ZNF570, PPP2CA, PHPT1, CELF1, SPSB2, SLC25A28, SUGT1, MIR4648, NOP14, ZDHHC3, CTTN, USP37, RFC1, ZNF613, CEP20, ITGB8, ZBTB2,
E2F1, ALDH6A1, C22orf15, ANKRD13A, MSL2, ZFP91-CNTF, SNX16, ATG16L1, SNRPD2, BCLAF1, ADAM22, BDKRB2, SAP30BP, MIR202, MRPS21, GGT7, MND1, WDR25, CLCN3, PRDM10, AASDHPPT, PPM1G, ST13, MRPL37, SFT2D2,
EMC4, CHRM1, RPUSD4, SPTB, MRPS16, MIR3184, RAB3C, VENTX, H2AC8, SMARCE1, UQCC1, DNAJC7, MIR1204, CNOT9, LINC00339, PHF5A, SPINDOC, HAPSTR1, ZNF184, ZNF148, SLC22A17, TMPO, RNMT, UBE2QL1, SELENOI,
CEP57, ATP5PB, CDX2, PNP, MIR942, RNF167, NADK2, MIR1272, COX15, NPM1, ZNF518A, ZZZ3, RHOJ, CIB4, GNPDA1, LIN28B, ANAPC11, GTF2B, PPAN-P2RY11, CBX3, PDCD4, LGR4, CYCS, MOGAT3, TACR2,
CEP57L1, ZNF3, SNORA64, ENO2, GALR1, RAD9B, ZNF790, S100A3, MIR3189, SAE1, SLC23A1, NDUFV1, RSL24D1, CNNM2, UBAP2L, MIR379, LOC100130238, SMARCA5, OXSR1, BACC1, RPP38-DT, CEP76, ABT1, NUP62, PPP1R13L,
DMPK, NIBAN1, SRSF7, PEX5, S100A16, EIF1B, CLPSL2, CBLN3, SSB, ERLEC1, SLC9C1, SERBP1, CDC27, RAB8B, ZCCHC8, H2AZ1, DCP2, TTC1, ELP3, MRPS12, AP5M1, AQP1, COX16, MIR3652, GMFB,
LATS2, SLC3A2, DUSP6, ANKRD13C, EAPP, MIR423, AHSA2P, SNRPE, XRCC4, RNF169, MED11, PROM1, ZNF562, CHURC1, LOC339529, ASMT, CCNB1IP1, LUZP1, DAD1, RPL9, UBQLN1, S100A8, AVPI1, SLC35D3, SLC25A21,
MEX3A, KLF4, OSBPL9, C9orf43, DCAF8, SRP19, ERGIC3, COPS4, GJB4, UNC45B, RAB7A, GALNT3, ANAPC13, DYNC1LI2, ATAD5, ZNF93, KNDC1, PRPF31, IK, GNRH2, EPM2AIP1, COG5, ZNF22-AS1, MIR2110, HSPA9,
SLC34A2, MIR4499, TJP1, TMA16, MSANTD2, MST1R, STAG1, HECTD3, ADAMTSL1, C17orf100, CRYZ, IGF2BP1, HPS5, MBD3, MT1E, RAB5A, TSPAN5, ITFG1, TAF15, PQBP1, SMG7-AS1, CANX, WBP11, PICK1, MYO3A,
SET, ATP6V1B1, KDM1A, MAGOH, MIR4309, LCN6, WDR33, LOC100289361, THAP8, MYLK-AS1, BCL2L12, USO1, SNAP47, CEND1, ATM, CD93, AKAP8, RAPGEF3, TMEM79, PARN, ANAPC16, TASOR, CCN4, LRRC8B, VMP1,
CASC15, ZNF544, RIPK2, SPICE1, TMEM41B, CHTOP, DIXDC1, ENOPH1, AAR2, OSBPL8, TGM6, POLE2, MAD2L1BP, STK33, UNQ6494, RNF40, NUP54, P4HA1, INPP5D, IFITM2, MCM10, RNF34, POLI, STT3A, CIRBP,
TRMT61B, TXNDC15, DYNLT2, LANCL2, HTR1B, LOC100288842, COX7C, CNMD, BAG4, NDUFAF7, CENPU, RPN2, S100A6, BCAS2, RSBN1L, TKT, LOC644656, LOC100507156, SUPT7L, ZNF345, FGFBP1, HSPBP1, SREK1, NUDT9, SNRPC,
LRRC55, UGDH, MAP4K2, RPL18, SRA1, NMU, RNF4, DNAJB11, PKIA, TNFRSF10B, RNF150, KIF20A, DPM1, PCNA-AS1, TMEM150A, CFDP1, DUSP12, HEXIM2, GHDC, DXO, RNF112, DUSP3, DUS3L, GLRX5, NCOA7,
GLG1, DTX1, MARK1, KIAA1328, PTAFR, CDC73, PPP1R3F, FBXL20, SMAP2, HCG18, H2BC7, THRA, MED31, ATPAF2, SRSF3, PLOD2, GGA1, NEMP2, KCNE1, MIR191, PRKRIP1, DHX15, TNPO3, GCDH, MIR7-2,
PRR14, NDUFB5, DEPDC1B, NCDN, SORD, SNORD76, ACAA2, GOLPH3, ILF2, LINC02694, OXNAD1, FLVCR1-DT, CCDC87, ERP29, METTL4, DEDD, DCP1A, CYB5R5, ABLIM2, C10orf88, HS3ST3B1, SLC39A10, ZMYM2, KIF15, METTL1,
TFCP2, GABPB2, CNPY4, UBE2K, TPI1P2, GDF15, LOC285768, RPH3A, ODR4, GANC, ZNF274, LRRC40, RPP40, DDX1, SLFN12, WSB1, PDGFD, ECH1, MIR145, CUL4A, ATP6V0A4, MIR431, CAAP1, TSC1, MIR1182,
FKBP14, REEP3, ABCE1, PCNT, MIR517B, GCC1, SOWAHC, OGA, UQCRQ, KYAT3, HSPA8, RBMXL1, B3GNT3, ALG3, ACACA, FABP6, MAMDC2, GP9, BLM, RPS6KL1, RPS3, SLC5A6, SHISAL1, ATF6B, RASSF10,
TRAP1, PDCD1, WDR4, MORF4L1, NUDT21, DNAJC8, MRPS31, ERI2, INPPL1, ARID4B, PRKCSH, C1QTNF6, BMP4, FAM53C, ANKRD45, ESRP1, PURB, CATIP, MRPL18, TJP2, SRSF5, SLC30A7, PYGM, PET100, PAX1,
TNFRSF10C, LETMD1, GABPB1, PEF1, DUT, SLC35H1, MYL12A, WDR89, SETDB2, POLDIP3, PLXDC2, ADNP, ZNF527, DLEC1, SPAG5, ALG2, TFAM, CPSF3, MAP4, EIF4A2, ATXN7L2, PTPMT1, NIF3L1, PNMA1, MED21,
ZNF133, NAA15, RECQL5, PUS7L, TTF2, FLJ30679, KDM8, RAB5IF, DARS1, DHRS1, TSEN54, NIBAN2, MRPS17, PGLS, XPO4, SIPA1, GPR162, AP3M2, SEPTIN7, LRP6, SNX5, FKBP5, CHMP1B, SFSWAP, ZBTB25,
CYP27B1, TRPC4, TPGS2, CTC1, HSPA2, SH3GL3, C6orf118, SLC38A6, GIN1, ADAMTS19, DEF6, CSF1R, BUD31, PRIM1, RPL5, RPL22L1, TP53, ROCK1P1, NAGLU, ZC3H14, SEC63, EIF3A, PSMD4, MCM3, ING5,
H3C4, TARDBP, EID1, LINC01558, NOP16, MRPS2, OSBPL7, DENR, GAPDH, C18ORF21, ZBTB1, ZNF460, TM6SF2, TPCN1, CDCP2, ULBP3, WARS2, ZBED5, UTP23, WIPF2, SNRNP40, DCUN1D3, MED20, SMC3, ETV1,
RABGAP1, CSTF2T, CITED2, KLHDC7A, HOTAIR, PRIMPOL, FXR1, ATP8B1, AARS1, LINC00475, DUSP4, TRIL, ERP44, SLC25A38, ST20-MTHFS, TMEM41A, MRPL3, CCDC25, PTRH2, COX18, RPRD1B, RABGGTA, NAT10, MZT2A, NDUFB8,
MOAP1, HSPD1, MARCHF5, COL25A1, LINC00111, CRYBA4, HECTD1, COPS7B, XRCC2, NECAP1, PPAN, LOC81691, UBE2N, MRE11, SLC16A13, H4C5, RAP2C, PER2, SRSF6, ZNF44, SCNM1, IQGAP2, MCAM, YOD1, GPBP1,
PSMB4, PDLIM1, NKIRAS2, NDUFAF3, ACAD10, MIR4287, MASTL, CHCHD5, AGPAT4, SCAMP4, KDM5A, ST7L, DNAH6, HAAO, CCDC167, SERPINA5, DNAI4, CAB39L, ELMO2, EFS, DIMT1, SS18L2, BST2, POP4, LMBR1L,
INTS13, ATP5MC2, PLCD4, PRKAR1A, UBAC2, ICE2, APOL1, WTAP, JTB, MRPL49, COIL, IGSF8, HNRNPH3, RPTOR, METTL25B, MET, TBCB, HSPA5, GSN, UBE2Q2, MRPS15, CHEK1, RBBP4, CRABP2, ANKRD49,
SFR1, C18orf63, MAGED1, ZMPSTE24, NME4, EMSY, MIR3661, CNN3, WDR48, MIR4313, ZNF264, TBX10, RXFP4, HIRA, ANKS1A, DUOXA2, SNORD12, LPP-AS2, ARL5B, ZNF566, NDUFS5, RAB1B, LCN2, LRFN5, CATSPER4,
HSPE1-MOB4, WTIP, PSMC1, LLGL1, RRM2B, ANKRD37, ITFG2, FGF2, DNAJB9, C5orf22, MTF2, IMMT, SKIC8, RAVER1, TMEM91, PGF, GIPC1, TBL1X, TOX, RHBDD2, PAK1IP1, GEMIN7, RECQL, MRPS27, SNHG4,
SREBF2, DNAH17, VPS45, HNRNPA1, FLJ36000, ALS2, PLIN5, PCSK1, LPIN1, CNBP, USP16, PTPN1, LDHB, RPL23A, ANKRD2, ZNF793, BTF3, DCPS, HYPK, CLN6, FAM161A, EIF4G3, TMEM242, BCAT2, FBXO40,
DNAJA2, TTC17, HNRNPH2, CES3, ACTR5, TEN1-CDK3, IFRD1, MAP4K1, GTPBP1, SPATA17, CHRNA4, SCAND3, RIOK2, SNORD42B, PRDX6, HNRNPA1P10, GALNT5, HJURP, STK35, CSDE1, ECEL1P2, MAPK6, TIMM17B, CLCN2, CD320,
DHCR7, CALM3, RARG, HNRNPR, BCL2L11, YTHDC1, ZNF317, TMEM116, SLX9, PRPF6, METTL9, TFB2M, ZNF675, DPH6, SFT2D3, MTPAP, SH2B1, NME1, SENP1, RPP38, RNF146, CCDC186, ACO1, RHBDF1, ZNF621,
CHAC1, ACTR3, DSCC1, CDC34, PSPH, SLC38A9, PAQR9, FMN1, POU6F1, ZDHHC6, FKBP1A-SDCBP2, RPL37A, SNHG5, METAP1, TRPM7, ZBTB6, NABP1, DRC10, U2SURP, PDE4A, MYO6, SLC29A3, CHMP3, NAA38, PIK3IP1,
IVNS1ABP, PFDN1, TRAF6, TIMM44, TM9SF2, MTBP, ATP5PF, RAI1, AK5, RSRC1, GINS3, SMARCAD1, RHBDD1, ADAT3, GGPS1, MIR3143, NSRP1, SNORD12B, MADD, EPHA4, AMIGO3, MAN2A1, XPO1, SIRT5, OXA1L,
MYDGF, MTMR9, WDR17, SNRPB, GAS2L1, KXD1, EBAG9, SPATA24, ZFC3H1, ODAD1, TMED10, SYF2, KDM6B, ZFYVE27, SUCLA2, MATR3, OTUD3, FANCF, PGAP1, ARPC2, STK4, MIR4482, ARFIP2, MIR3529, SND1,
CDK12, PTCD2, ZNF669, SNORD49A, RPL38, EFHC1, GOLIM4, ZNF646, RABL3, NAA25, CRY2, KSR2, PUM1, CCDC116, IL10RA, STK11IP, SSR1, LOC100287944, ICAM1, MRPL57, CDC50A, CDC42SE1, HABP4, TCERG1, YY1,
RFC2, NUP107, SLC24A4, FKBP1A, TSLIG1, SMG5, H2BC12, NDUFA11, AGPS, ELP2, BRAP, ALYREF, TRIM47, MIR518F, MIEF2, MRPL17, CLPTM1L, LNP1, HNRNPK, C2orf69, HMMR, SH3RF3, MPC2, ZNF750, FXYD1,
TMEM68, GPR152, ZSCAN21, RPL24, SGSM1, MIR609, AHNAK, C11orf71, ERMARD, ZNF302, FHOD1, SMIM5, INVS, FAF2, MIR4756, PEX1, MYL12B, CASP3, RBL1, SYNJ2, MROH8, AUP1, ERCC6L2-AS1, PTPN13, CST6,
GRB7, HMGXB3, ERCC1, CCS, EIF3D, CBLL1, VWDE, RNF139, KDM5C, YWHAE, MAD1L1, SLC71A1, QSER1, IPO7, IDH3B, THAP5, EPX, PHIP, TXLNA, FLJ13224, NME1-NME2, CASKIN2, GRPEL2, CD55, TYK2,
RUNDC1, TMPRSS3, RNF19A, CCDC86, GAR1, ARL6IP1, PDIA5, CCNL1, LOH12CR2, ATXN7L1, ZNHIT6, GNPNAT1, COPG1, B4GALT1, BRCA2, ZNF143, GALNT4, ASAP3, KATNB1, H2BC5, PXYLP1, LARS1, MMP16, TADA2A, MYO1B,
NT5C2, GOLGB1, SGO1, SPAG5-AS1, RAMAC, PLEKHB1, WDR90, FBXL9P, PRMT6, MLXIP, PTPRN, MRPL54, MIR26A1, PLK1, UQCC6, SPHK2, MPI, POU2F1, CCSAP, ICAM4, TSEN15, TMEM145, PIK3R3, PPDPF, HMGN4,
SURF2, FUBP1, WDR74, ENTPD4, YAP1, USP53, HNRNPDL, KCNIP1, ATP6V0E1, SPEM1, FAU, SULT2B1, RUVBL1, TBC1D5, EIF3K, EGLN3, ASAP1-IT1, YARS2, WDR87, PTGES3, CRADD, STK16, DEPP1, CCDC159, PANX1,
SPG7, LIAT1, ZNF627, CAP1, OLA1, ZNF418, LRPAP1, H2BC10, SEPTIN2, IDI1, RAB9B, TSPAN3, HADH, MRM3, BIRC5, KCNQ5, MUS81, WDR83, MIR365A, PIGM, FBXO8, EID2B, LLPH, MIR671, STYXL1,
SEC62, RPL22, LPP, GATC, MVB12A, MIR4754, SULF2, TEN1, UQCRH, TPGS1, C11orf52, KDM3A, TCP11L2, FBXO15, QPCTL, SUPT16H, MMADHC, NKIRAS1, PTBP2, ARAP3, ZFP91, BPIFB2, PLK4, FANCD2, ANKRD17,
USP8, CR1, ZNF687, MIR381, NDUFA2, DTX3, ABCA7, XKR8, OGT, TMEM237, H3C1, INO80B, TRIP13, RFFL, UFSP2, MIR4292, AHCTF1, HNRNPUL1, DPEP1, MTHFSD, CHCHD3, COQ10B, PRKAR1B, SIK3, ANKRD9,
NDUFB2, ZNF215, PNPLA6, GTF2A1, UHRF2, RBM14-RBM4, CST3, HNRNPA2B1, CAMKMT, COMMD10, IBTK, JMJD4, LEO1, KRABD4, BYSL, EFCAB6, CEP85, LAMB1, THOP1, ATG16L2, NOVA1, UFD1, RCL1, SLC25A44, MAGEF1,
FNBP4, NUP85, SNORD46, LRGUK, TXNRD3, RPS29, GPR180, GLA, ALDH3A1, SNAPC5, RNF32, H2AC7, RPL3, SRRT, APTX, EZH1, ITPR2, SYTL1, LOC100129617, NEMF, NAGK, KRT78, MAU2, PRR29, NDRG1,
ZNF644, KIAA1143, HMGCR, LOC100270746, TSACC, DNM1, TOM1L1, ZNF672, EEF1AKMT3, TESMIN, PNISR, MLH1, DSE, CYB5B, UNC13A, DDX5, NBPF1, DHRSX, CENPBD1P, ARL4D, IL1RAP, YWHAG, SLC2A4, MYO10, PLCD1,
PSMA6, TP53INP2, DHX35, DUSP1, PSAT1, MRPS11, SBK2, RFX5, CPNE1, HECTD2, TPP1
